Organism: Bos taurus
Source: Gene Ontology annotations
Aspect: biological process
Evidence codes: IEA electronic annotation; ISS sequence or structural similarity

Genes annotated directly (3):
- CD9 (CD9 molecule): involved in, IEA; ISS
- CD81 (CD81 molecule): involved in, ISS
- PTGFRN (prostaglandin F2 receptor inhibitor): involved in, IEA

GO term: myoblast fusion involved in skeletal muscle regeneration
A process in which non-proliferating myoblasts, after migrating to the site of injury, fuse into existing damaged fibers or fuse to myotubes to form new fibers, as part of the process of skeletal muscle regeneration. A myoblast is a mononucleate cell type that, by fusion with other myoblasts, gives rise to the myotubes that eventually develop into skeletal muscle fibers.
Identifier: GO:0014905
Parent terms: is a myoblast fusion; part of myotube differentiation involved in skeletal muscle regeneration
